Gene set: Chronic rejection of renal transplant
Species: Homo sapiens
Database: Enrichr library DisGeNET
Set type: genes associated with a disease
Resource: https://www.disgenet.org

Genes (39):
SERPINE1, FGFR2, RNA18SN5, EGF, CDKN1B, F3, AGT, PWAR1, CDKN2A, CXCL8, IFNG, MARK2, GZMB, HGF, GNLY, ACE, FOXP3, CCN2, KLRC4-KLRK1, MMRN1, CRP, SHROOM3, NR1I2, CD28, ITGAE,
VEGFA, EGFR, KLRK1, PELI2, FN1, F2R, TGFB1, WDR11, SLC52A2, CIB1, CD40LG, NT5C1A, ADAM19, UBE2V1
